Organism: Mus musculus
Source: miEAA, miRWalk GO mature

microRNAs (14):
mmu-miR-122-5p mmu-miR-136-5p mmu-miR-140-5p mmu-miR-15a-5p mmu-miR-181a-5p mmu-miR-18a-5p mmu-miR-199a-3p mmu-miR-23b-3p mmu-miR-24-3p mmu-miR-26a-5p mmu-miR-27b-3p mmu-miR-324-3p mmu-miR-455-3p mmu-miR-7b-5p

microRNA set: GO0007183 smad protein complex assembly
